cultivated
Homo sapiens, Harmonizome dataset GeneRIF Biological Term Annotations

Set type: biological term
Association: gene-biological term associations from literature-supported statements describing functions of genes
Measurement: association by literature curation

Genes (14):
AHR, BCL2L1, DDIT3, GRIN2D, IL1B, IL6, IL6R, JUN, NFKB1, PTGS1, PTGS2, TRPV1, TRPV2, TRPV4
